Transcription factor: UBP1 (upstream binding protein 1)
Species: Homo sapiens
Database: ChEA3 tissue library, ovary
Content: genes co-expressed with the factor in samples of this tissue

Co-expressed genes (300):
AURKC, CHST8, CLRN1, TUBB8B, ZNF629, ZBTB24, MEIS3, RP11-973N13.2, WFIKKN2, NUS1P3, SAPCD2P1, CICP17, RP11-174F8.1, ARID3C, FYB1, DPY19L2P4, CILK1, RP11-307E17.11, MKRN2OS, HMGA1P2, TUBAP1, HNRNPA1P33, ELOVL6, CHCHD2P2, SOX9,
PHF21B, RNF4, RP11-432M8.3, CHCHD3P3, MAP4K5, IGKV3D-31, RP11-15J10.8, HNRNPA1P60, IGLVIVOR22-2, GIMAP6, CTC-273B12.7, NECTIN1, RP11-1348G14.7, RBP2, GOLM2P1, GPR156, SPEF1, SCRT2, ARSLP1, RP11-476I15.6, EFL1P1, RPL7AP60, FKBP4P6, RP11-321E2.9, CACNG3,
NAXE, RP1-131F15.2, AC006987.6, AIFM3, TTC9B, GOLGA6L11P, CYP4F24P, CIBAR1P1, PSG10P, RP11-632K21.3, RP11-274J2.1, CFAP58, OR52A1, RP11-321E2.8, RP13-26D14.2, OR2AG2, RP11-321E2.2, HBM, CTC-559E9.9, ADH7, OR2S2, OR2B6, SULT4A1, BOLA3P3, OR1J2,
DNAAF3, DYDC1, PRKCG, RP11-1021N1.1, RPS7P11, RP11-443I9.1, MYF5, SLC2A7, MTATP6P17, AC005014.5, LLPAC-136A2.1, RP11-266I3.8, RP11-388G3.1, RP11-478C6.1, RBMX2, RP11-747H12.3, MTND4P21, CDH10, CTD-2501B8.5, RP11-1100L3.4, AC024082.3, GHC-1077H7.2, MYO5BP2, ATP5MGP2, RPL34P27,
ELOCP3, RP11-97F8.1, PLA2G12AP2, MTND1P3, RPL19P1, RBM22P7, PRKXP1, MTCYBP24, AC009133.23, RBM22P6, IGHVII-53-1, RPL7L1P12, RP11-22C8.1, RP11-521C20.1, DRAXINP1, OSBPL9P4, RADIL, RP11-383J24.2, PLK4, RP1-315G1.1, RPL7P25, NT5DC4, GSTT2, LHX3, GAD1,
CRYBA4, SRSF10P1, CCT7P1, RP11-819M15.1, PJVK, RP11-115P21.1, UBE2V1P9, FAM9B, CDK5R2, AC007279.2, C20orf173, RPL7L1P11, RP11-701P16.3, OR8B9P, RP11-14I17.1, CTD-2290C23.1, RP11-379B18.1, HNRNPA1P39, LINGO1, USP12PY, RPS3AP14, IL27, RBMS2P1, SIX2, KNCN,
SMAD1, SMARCE1P3, SUSD1, CPNE2, SLN, MYO5BP1, RP11-159H20.3, RP11-768G7.1, CTC-458A3.1, FAM181B, CROCCP4, RPL29P24, AF186192.5, PRAMEF14, PGBD5, AICDA, RP11-164H5.1, KRT18P27, C12orf42, UBE2F-SCLY, RALYL, TEKT3, PRAMEF34P, MTND2P5, LSG1,
PNLIP, IP6K2, MYL7, SULT1E1, DMRTC1, RAB1A, ISLR2, GML, VDAC1P8, AC003045.1, RP11-432M8.9, CIR1P1, NF1P4, TYR, ARIH2P1, UNC119B, RP11-598O12.1, RP4-801G22.3, SULT1C5P, RP11-424C20.2, UNC45B, ARHGEF38, DMRTC1B, RP11-330M2.4, AGGF1P8,
RP11-551L14.8, ADAMTS16, TCF20, EFR3B, RP11-182N22.7, TBC1D28, TRBV29-1, CAMKV, RP11-8L18.3, GNRHR, CTC-559E9.12, MBTD1, STK31, HOXA6, RP11-876N24.1, RP11-472B18.1, CTC-559E9.6, SMARCC1, MTND5P1, RP11-694I15.7, RND2, ZNF404, MKRN9P, GPX6, C1GALT1P2,
AC130360.8, DDX6P2, RP11-104G3.7, AMACR, LINC02898, FUT1, GAREM2, YME1L1, GOLGA7B, OSTCP2, RP11-646I6.3, PRMT8, RP11-432M8.4, SP2, WTIP, RP11-403D15.1, SLC7A15P, ENTREP3, CSH2, RP11-561N12.5, METTL15, FAM91A3P, TRPV6, CTD-3092A11.3, RCOR1,
OPALIN, PDPK2P, AC097374.2, SERPINA2, RSPH10B2, LRRIQ4, NPHS1, SMC1B, TSSK4, TUBB8P9, RP11-347H15.6, DMP1, RP11-501C14.7, RP1-309K20.6, IGHV3OR15-7, RPS27P26, TFAP2D, MYO3B, RPSAP33, PSMD10P2, CYLC2, CADM1, RP11-449L13.2, ENPP7P2, LRRD1,
PQBP1, SPMIP5, ZNF781, SPIRE1, RP11-471G13.5, ERCC6L, KRT8P39, RP11-128A6.3, ARL4AP2, RXRG, SIRAL2, EPHB3, CCNHP1, MSL1, TUBB8P2, MKRN4P, WDR87, RP11-651P23.4, AC006026.1, SIM2, OR7E4P, KLF14, KCNK12, INSL6, CCDC102B
